Organism: Homo sapiens
Source: GenCC gene-disease validity submissions

Genes (1):
- TYR (tyrosinase): definitive (autosomal recessive, ClinGen) PMID:2511845 PMID:7813769

Disease: oculocutaneous albinism type 1
Identifier: MONDO:0018135
